Organism: Homo sapiens
Source: Harmonizome dataset TISSUES Text-mining Tissue Protein Expression Evidence Scores
Set type: tissue
Association: protein-tissue associations from automated text-mining of biomedical literature
Measurement: association by text-mining

Genes (33):
NSA2, CFAP410, EIF4A2, GUSB, GLDC, CLPP, CKAP5, PCK2, PCK1, GALE, SHKBP1, ME2, LXN, ACO1, MGAM, ME1, ACSL1, ME3, EXT1, PAPSS1, SALL4, TCF4, PGC, FBP1, KMT2A,
CTSA, ID1, RDH11, PGK1, ST8SIA2, MYB, HGF, CAT

Gene list: leaf tip
The outer end of a leaf; the end that is opposite the petiole. (BRENDA Tissue and Enzyme Source Ontology, BTO_0001814)
